# GO0042472 inner ear morphogenesis

Organism: Homo sapiens
Source: miEAA, miRWalk GO mature

microRNAs (76):
hsa-miR-324-3p hsa-miR-181a-5p hsa-miR-1180-3p hsa-mir-31 hsa-miR-128-3p hsa-miR-27a-3p hsa-let-7f-5p hsa-miR-148a-3p hsa-let-7e hsa-miR-429 hsa-miR-103a-3p hsa-miR-10a-5p hsa-miR-155-5p hsa-miR-1301-3p hsa-miR-424-5p hsa-miR-16-5p hsa-miR-1-3p hsa-miR-141-3p hsa-miR-373-3p hsa-miR-454-3p hsa-miR-125b-5p hsa-miR-107 hsa-miR-320a-3p hsa-miR-877-3p hsa-miR-484
hsa-miR-101-3p hsa-miR-20a-5p hsa-miR-148b-3p hsa-miR-132-3p hsa-miR-193b-3p hsa-miR-106b-5p hsa-miR-615-3p hsa-miR-34b-3p hsa-miR-221-3p hsa-miR-19b-1-5p hsa-miR-32-5p hsa-miR-522-3p hsa-miR-145-5p hsa-miR-185-5p hsa-miR-200a-3p hsa-miR-130a-3p hsa-let-7e-5p hsa-miR-423-5p hsa-miR-26b-5p hsa-miR-186-5p hsa-miR-29a-3p hsa-miR-133b hsa-miR-135b-5p hsa-miR-126-3p hsa-miR-215-5p
hsa-miR-324-5p hsa-miR-15a-5p hsa-miR-92a-3p hsa-miR-140-5p hsa-miR-34c-5p hsa-miR-192-5p hsa-miR-590-3p hsa-miR-124-3p hsa-miR-142-3p hsa-miR-106a-5p hsa-miR-296-3p hsa-miR-183-5p hsa-miR-100-5p hsa-miR-98-5p hsa-let-7b-5p hsa-miR-31-5p hsa-miR-122-5p hsa-miR-181b-5p hsa-miR-744-5p hsa-miR-29b-3p hsa-miR-335-5p hsa-miR-21-5p hsa-miR-19b-3p hsa-miR-130b-3p hsa-miR-375-3p
hsa-miR-34a-5p
